# Dmel\CG17186 (uncharacterized protein)

Organism: Drosophila melanogaster
Source: TFLink, small- and large-scale evidence

Targets (107):
anne, anox, ArfGAP3, asl, ATPsynbeta, betaCOP, bin3, Br140, Cdk5, CG10859, CG11076, CG11095, CG12106, CG13625, CG13667, CG13667-RB, CG14073, CG14545, CG15514, CG17646, CG17646-RA, CG17652, CG17689-RA, CG30091, CG30091-RA,
CG30466, CG30466-RA, CG30484, CG30484-RA, CG32039-RA, CG32452, CG32452-RB, CG32782-RC, CG33714-RA, CG34406, CG3939, CG5886, CG6927, CG7110, CG8908, CG9839, crm, eEF1gamma, Fcp3C, fray, Ggamma1, Gmppa, Graf, HipHop, hng2,
IFT57, Incenp, LBR, LSm3, lsn, mkg-p, mld, mld-RA, MrgBP, mRpL3, ND-B14.7, Nelf-E, Neos, nop5, Nup154, PCNA, PheRS-m, plu, POLDIP2, Pxt, qkr58E-1, qkr58E-2, Rala, rogdi, RpL11,
RpL14, RpL18, RpL23A, RpL24, RpL29, RpL35A, RpL37-1, RpL9, RpS18, RpS3A, RpS8, Sgf29, SLIRP1, Spindly, SPoCk, SPoCk-RC, Spt20, Svip, Syngr, Tango11, Tlk, tlk-RC, Top1, Tpt, trmt10a,
Ttc7, UGP, UGP-RE, Vha14-1, VhaAC39-1, Vps53, yps
